Organism: Homo sapiens
Source: MSigDB 2026.2.Hs, GO biological process

Members (40):
BMP4 BRD2 BRD4 CD69 CHD3 CHD4 DKK1 EP300 ESRP1 FGF2 FZD7 GATAD2A GATAD2B GDF3 HDAC1 HDAC2 IL12B IL12RB1 IL23A IL23R JAK3 LGALS1 LOXL3 MBD3 MESP1
MIR1-1 MIR133A1 MIR206 MIR208A MTA1 MTA2 MTA3 OPA1 RBBP4 RBBP7 SOX17 STAT5A TBX21 TNFSF18 WNT3A

Set: GOBP_REGULATION_OF_CELL_FATE_COMMITMENT
regulation of cell fate commitment
Exact source: GO:0010453
